# inad signaling complex

Organism: Homo sapiens
Source: Harmonizome dataset COMPARTMENTS Text-mining Protein Localization Evidence Scores
Set type: cellular component
Association: protein-cellular component associations from automated text-mining of biomedical literature
Measurement: association by text-mining

A complex of proteins that are involved in phototransduction and attached to the transient receptor potential (TRP) channel. The protein connections are mediated through inaD. (Gene Ontology, GO_0016027)

Genes (7):
DLG4 FKBP4 RHO ANK1 CALM2 CALM3 CALM1
